Gene list: paratyphoid fever
Species: Homo sapiens
Database: Harmonizome dataset DISEASES Text-mining Gene-Disease Association Evidence Scores
Description: A primary bacterial infectious disease that results_in infection located_in intestine, has_material_basis_in Salmonella enterica subsp enterica serovar Paratyphi A, B or C, which are transmitted_by ingestion of contaminated food. The infection has_symptom fever, has_symptom headache, has_symptom abdominal pain, has_symptom malaise, has_symptom anorexia, has_symptom constipation, has_symptom rosy spots on the central body, has_symptom non productive cough (in early stage of illness), has_symptom bradycardia, and has_symptom hepatosplenomegaly. (Human Disease Ontology, DOID_3055)
Set type: disease
Association: gene-disease associations from automated text-mining of biomedical literature
Measurement: association by text-mining

Genes (27):
OR13F1, MCFD2, H1-3, THAP3, PACRG, H1-1, CTSC, HDAC11, SUMF2, BCKDHB, CD79A, SLC11A1, IFNGR1, IL1R1, TLR5, OR10T2, POMC, IFNG, SELL, CD59, PRKN, CSN1S1, CARD17P, CASR, TNFRSF1A,
G6PD, IL2
